PD119699
Homo sapiens, Probes & Drugs

Targets (4):
- GRM2 (glutamate metabotropic receptor 2): cellular pActivity 9.25
- GRM3 (glutamate metabotropic receptor 3): cellular pActivity 9.62
- GRM6 (glutamate metabotropic receptor 6): cellular pActivity 5.85
- GRM8 (glutamate metabotropic receptor 8): cellular pActivity 4.94
